histone H3-K27 trimethylation (GO:0098532)
Mus musculus, miEAA, GO Annotations indirect mature

microRNAs (13):
- mmu-miR-122-5p
- mmu-miR-137-3p
- mmu-miR-17-5p
- mmu-miR-19b-3p
- mmu-miR-200b-3p
- mmu-miR-208a-5p
- mmu-miR-214-3p
- mmu-miR-26a-5p
- mmu-miR-301b-3p
- mmu-miR-340-5p
- mmu-miR-425-5p
- mmu-miR-466l-3p
- mmu-miR-92a-3p
